Organism: Homo sapiens
Source: Alliance of Genome Resources disease annotations
Evidence codes: IAGP association of genotype and phenotype

Associated genes (1):
- ALG14 (ALG14 UDP-N-acetylglucosaminyltransferase subunit): implicated, IAGP

Disease: congenital myasthenic syndrome 15
A congenital myasthenic syndrome characterized by onset of progressive fatigable proximal muscle weakness in childhood that has material basis in compound heterozygous mutation in the ALG14 gene on chromosome 1p21.
Identifier: DOID:0110658
Synonyms: CMS15; CMSWTA; congenital myasthenic syndrome 15 without tubular aggregates; congenital myasthenic syndrome without tubular aggregates
Parent terms: is a autosomal recessive disease; is a congenital myasthenic syndrome
